GO term: regulation of respiratory gaseous exchange
Species: Macaca mulatta
Database: Gene Ontology annotations
Description: Any process that modulates the frequency, rate or extent of the process of gaseous exchange between an organism and its environment.
Identifier: GO:0043576
Parent terms: is a regulation of multicellular organismal process
Regulates: regulates respiratory gaseous exchange by respiratory system
Child terms with annotated genes: regulation of respiratory system process (4); positive regulation of respiratory gaseous exchange (4)
Aspect: biological process
Evidence codes: IEA electronic annotation

Genes annotated directly (1):
- PASK (PAS domain containing serine/threonine kinase): involved in, IEA

Further genes annotated to more specific terms (8):
FTO, GRP, GRPR, MTG2, NMB, NMBR, PHOX2B, TSHZ3
